Organism: Homo sapiens
Source: CellMarker 2.0
Tissue: Epidermis
Condition: normal

Marker genes (4):
- CD3D (CD3 delta subunit of T-cell receptor complex): experiment (PMID 34516831)
- CD3G (CD3 gamma subunit of T-cell receptor complex): experiment (PMID 34516831)
- CD4 (CD4 molecule): experiment (PMID 34516831)
- CD5 (CD5 molecule): experiment (PMID 34516831)

Cell type: T cell, Epidermis
Cell Ontology: CL:0000084
Papers: scRNA-seq of human vitiligo reveals complex networks of subclinical immune activation and a role for CCR5 in T reg function. Science translational medicine 2021 (PMID 34516831)
